fosab
Danio rerio, FishEnrichr library GO Biological Process 2018

Set type: genes annotated to a Gene Ontology biological process

Genes (19):
- ak2 (adenylate kinase 2)
- cnr2 (cannabinoid receptor 2)
- cxcl8a (C-X-C motif chemokine ligand 8a)
- dlc (deltaC)
- dld (deltaD)
- hif1ab (hypoxia inducible factor 1 subunit alpha b)
- jag1a (jagged canonical Notch ligand 1a)
- mib1 (MIB E3 ubiquitin protein ligase 1)
- pknox1
- psmd11a (proteasome 26S subunit, non-ATPase 11a)
- psmd11b (proteasome 26S subunit, non-ATPase 11b)
- ptch1 (patched 1)
- ptch2 (patched 2)
- rps29 (ribosomal protein S29)
- sema3d (sema domain, immunoglobulin domain (Ig), short basic domain, secreted, (semaphorin) 3D)
- sf3b1 (splicing factor 3b, subunit 1)
- smo (smoothened, frizzled class receptor)
- tnnt2a (troponin T type 2a (cardiac))
- wnt9a (wingless-type MMTV integration site family, member 9A)
